Organism: Candida dubliniensis CD36
Source: Gene Ontology annotations
Aspect: molecular function
Evidence codes: IEA electronic annotation

Genes annotated directly: enables, IEA (17):
- CD36_46130 (sorting nexin 1)
- BEM1 (phosphatidylinositol-3-phosphate-binding protein)
- VPS27 (ESCRT-0 subunit protein)
- CD36_05920 (uncharacterized protein)
- CD36_05910 (uncharacterized protein)
- CD36_43550 (uncharacterized protein)
- CD36_23790 (uncharacterized protein)
- HSE1 (ESCRT-0 subunit protein)
- SNX4 (Snx4p)
- GGA2
- CD36_60190 (uncharacterized protein)
- VPS17 (retromer subunit)
- CD36_52740 (uncharacterized protein)
- MVP1 (uncharacterized protein)
- CD36_26710 (uncharacterized protein)
- CD36_07860 (uncharacterized protein)
- BEM3 (Bem3p)

GO term: phosphatidylinositol binding
Binding to an inositol-containing glycerophospholipid, i.e. phosphatidylinositol (PtdIns) and its phosphorylated derivatives.
Identifier: GO:0035091
Synonyms: phosphoinositide binding
Parent terms: is a anion binding
